# HP_PULMONARY_ARTERY_STENOSIS

Organism: Homo sapiens
Source: MSigDB 2026.2.Hs, Human Phenotype Ontology

Pulmonary artery stenosis. An abnormal narrowing or constriction of the pulmonary artery, in the main pulmonary artery and/or in the left or right pulmonary artery branches. [https://orcid.org/0000-0002-0736-9199, PMID:30587259]

Members (91):
MED12 ELN RTL1 DNAJC30 TMEM270 NOTCH2 CLIP2 SKIC2 SKIC3 RPL10 SOS1 IFT43 ODAD1 CACHD1 CBL NKX2-5 FRYL FBLN5 TCIRG1 PIGO ARHGAP31 GTF2IRD2 VKORC1 ALDH18A1 KRAS
FOXF1 RFC2 PLXND1 GATA4 EFEMP2 CNTN1 PIGL GGCX GPC6 LIMK1 BUD23 GTF2IRD1 POLA1 BAZ1B METTL27 LZTR1 RRAS2 OSTM1 DEPDC5 GTF2I MRAS RAF1 MGP TAOK1 JAG1
BRAF UBE2A RRAS NAA10 NCF1 DLK1 RASA2 WNT4 FKBP6 GATA6 FGFR1 CEP295 SNX10 LTBP4 SOS2 PIGN ARSL NRAS MED16 PPP1CB ZEB2 LTBP1 PTBP1 RIT1 VPS37D
POLR1A WRN SLC2A10 BCOR TBL2 MLXIPL EIF4H STX1A CCNQ TRA2B TNFSF11 SPRED2 CLCN7 BCL11B MEG3 PTPN11

Exact source: HP:0004415
